mitophagy
Sus scrofa, Gene Ontology annotations

The selective autophagy process in which a mitochondrion is degraded by macroautophagy.

Identifier: GO:0000423
Synonyms: macromitophagy
Parent terms: is a autophagy of mitochondrion; is a macroautophagy
Child terms with annotated genes: type 2 mitophagy (3)
Aspect: biological process
Evidence codes: IBA biological aspect of ancestor; IEA electronic annotation; ISS sequence or structural similarity

Genes annotated directly (2):
- ATG4D (autophagy related 4D cysteine peptidase): involved in, IBA; IEA; ISS
- EIF2S1 (eukaryotic translation initiation factor 2 subunit alpha): involved in, ISS; IEA

Genes annotated directly: involved in, IBA (19):
- A0A4X1VC33
- A0A5G2QRP7
- A0A8W4FLR3
- ATG10 (autophagy related 10)
- ATG4A (autophagy related 4A cysteine peptidase)
- ATG4C (autophagy related 4C cysteine peptidase)
- ATG5 (autophagy related 5)
- ATG7 (autophagy related 7)
- ATG9A (autophagy related 9A)
- ATG9B (autophagy related 9B)
- BECN2 (beclin 2)
- GABARAPL2 (GABA type A receptor associated protein like 2)
- LRBA (LPS responsive beige-like anchor protein)
- MAP1LC3C (microtubule associated protein 1 light chain 3 gamma)
- SNX30 (sorting nexin family member 30)
- SNX7 (sorting nexin 7)
- ULK1 (unc-51 like autophagy activating kinase 1)
- ULK2 (unc-51 like autophagy activating kinase 2)
- ULK3 (unc-51 like kinase 3)

Genes annotated directly: involved in, IEA (9):
UBXN6, VCP, ARHGAP26, CLEC16A, LOC100739365, PINK1, OGT, PRKN, RIMOC1

Genes annotated directly: involved in, IBA; IEA (9):
- ATG14 (autophagy related 14)
- SQSTM1 (sequestosome 1)
- BNIP3 (BCL2 interacting protein 3)
- NIPSNAP2 (nipsnap homolog 2)
- ATG4B (autophagy related 4B cysteine peptidase)
- NIPSNAP3A (nipsnap homolog 3A)
- AMBRA1 (autophagy and beclin 1 regulator 1)
- BECN1 (beclin 1)
- NIPSNAP1 (nipsnap homolog 1)

Further genes annotated to more specific terms (3):
- OPTN (optineurin)
- MFN2 (mitofusin 2)
- HDAC6 (histone deacetylase 6)
